Organism: Bos taurus
Source: Gene Ontology annotations
Aspect: molecular function
Evidence codes: IBA biological aspect of ancestor; IEA electronic annotation; ISS sequence or structural similarity

Genes annotated directly (6):
- DERL1 (derlin 1): enables, ISS; IBA; IEA
- DERL2 (derlin 2): enables, IBA; IEA
- DERL3 (derlin 3): enables, IBA; IEA; ISS
- SRP68: enables, IEA
- SRP72: enables, IEA
- SRPRA (SRP receptor subunit alpha): enables, IEA; IBA

GO term: signal recognition particle binding
Binding to a signal recognition particle.
Identifier: GO:0005047
Parent terms: is a ribonucleoprotein complex binding
